# adenosine kinase activity

Organism: Drosophila melanogaster
Source: Gene Ontology annotations
Aspect: molecular function
Evidence codes: IBA biological aspect of ancestor; IEA electronic annotation; ISS sequence or structural similarity

Catalysis of the reaction: ATP + adenosine = ADP + AMP.

Genes annotated directly (4):
- Adk1 (Adenosine kinase 1): enables, IEA; ISS; IBA
- Adk2 (Adenosine kinase 2): enables, IEA; ISS; IBA
- Adk3 (Adenosine kinase 3): enables, IEA; IBA
- CG13474 (uncharacterized protein): enables, IEA

Identifier: GO:0004001
Synonyms: adenosine 5-phosphotransferase activity
Parent terms: is a nucleoside kinase activity
